# seam cell (part 2 of 2)

Organism: Caenorhabditis elegans
Source: WormBase anatomy annotations

a group of hypodermal cells that lie along the apical midline of the hypodermis, at the extreme left and right sides between nose and tail

Genes expressed here, continued:
- trak-1: WBPaper00031987
- trd-1: WBPaper00046112
- trxr-1: WBPaper00037973
- tsp-15: WBPaper00041607
- ttm-1: WBPaper00042445
- ttr-3: WBPaper00046887
- ubr-1: WBPaper00054184
- unc-11: WBPaper00061367
- unc-119: WBPaper00059548
- unc-129: WBPaper00003139
- unc-44: WBPaper00050654; WBPaper00059548
- unc-59 (Septin): WBPaper00058988
- unc-62: WBPaper00043932 | uncertain, WBPaper00042262
- unc-94: WBPaper00041277
- vab-15: WBPaper00004685
- vab-23: WBPaper00040292
- vps-52: WBPaper00006525; WBPaper00044484
- wdr-5.1: WBPaper00032309
- wrm-1: WBPaper00046304
- wrt-2: WBPaper00003717; WBPaper00055389 | enriched, WBPaper00061340; WBPaper00065841
- wrt-5: WBPaper00003717
- wts-1: WBPaper00035180
- Y38C1AB.5: enriched, WBPaper00050990; WBPaper00061340
- yap-1 (Yes-associated protein homolog 1): WBPaper00041976
- zig-10: WBPaper00049101
- zipt-9: WBPaper00025129

Genes expressed here: WBPaper00006525 (160):
abts-1, adk-1, aman-2, ampd-1, apm-1, arf-1, atg-18, atg-2, atg-3, atx-3, B0272.3, bpnt-1, C03A3.2, C13F10.7, C16C10.4, C54D10.10, ccr-4, cct-2, cgt-3, chup-1, cnt-2, col-129, copa-1, crn-6, cyk-4,
dct-6, ddx-17, dhhc-4, dnj-20, dnj-25, dyf-7, dyn-1, dys-1, E02D9.1, eat-17, egl-19, eif-3.E, eif-3.L, epn-1, erd-2.1, F08G12.1, F10E7.5, F23F1.5, F26A1.8, F43B10.1, F47B7.2, F53E4.1, fdx-2, frl-1, frm-2,
frm-4, fubl-1, gldi-7, glod-4, gly-12, gly-3, got-1.2, hda-1, his-44, hosl-1, hpo-11, hpo-9, idha-1, ifb-1, K10B3.1, kars-1, let-754, lin-10, lmbr-1, lonp-1, M106.3, maea-1, mai-2, maph-9, mask-1,
mbf-1, mcm-2, mel-32, metr-1, mig-38, mlc-5, mstr-1, nhr-20, nhr-267, nmad-1, nrd-1, ntfc-1, ntl-2.1, nuo-2, ogdh-1, orai-1, pes-7, pifk-1B, pinn-1, pod-2, pole-1, pqbp-1.1, R166.2, rab-1, rfl-1,
rle-1, rnr-1, rpl-10L, rpl-12, rpl-32, rpl-7A, rplp-2.2, rps-4, rsp-8, sago-1, sahd-1, sams-3, sel-9, serp-1.1, shc-1, sir-2.2, sma-2, snb-1, snr-1, snr-5, soc-2, spk-1, sqst-1, sra-13, srab-15,
srd-39, srz-94, sul-3, T04C9.1, T22D1.3, T23B12.6, T25D3.4, tag-123, tent-5, tli-1, tmed-10, toe-4, tomm-40, tsn-1, ubc-1, ubc-3, ufm-1, unc-73, vha-15, viln-1, W08F4.3, W09C5.1, wdr-23, Y105E8A.1, Y32H12A.1,
Y41D4A.4, Y42G9A.3, Y43F4A.1, Y48C3A.1, Y53C12B.1, Y54F10AL.1, Y57G11C.20, Y71F9AL.9, Y75B8A.7, ZC373.5

Genes expressed here: WBPaper00006525 | enriched, WBPaper00065841 (7):
nas-38, W02B3.4, phdh-1, dpf-2, rhr-1, ztf-16, atf-8

Genes expressed here: WBPaper00032329 (7):
mir-230, mir-241, mir-244, mir-35, mir-41, mir-46, mir-71

Genes expressed here: WBPaper00003754 (8):
nhr-66 nhr-72 nhr-75 nhr-76 nhr-77 nhr-81 nhr-82 nhr-89

Genes expressed here: WBPaper00005281 (5):
alh-9, bub-1, cdh-10, nhr-168, zfp-1

Genes expressed here: WBPaper00029055 (14):
bgnt-1.8, ceh-1, ceh-93, daf-19, ger-1, hmg-20, let-607, nhr-260, nhr-37, nhr-71, rcat-1, rpa-2, rpn-13, zfp-2

Genes expressed here: WBPaper00036127 (4):
mir-56 mir-54 mir-55 mir-52

Genes expressed here: WBPaper00044857 | enriched, WBPaper00065841 (4):
bli-1, col-38, col-49, col-71

Genes expressed here: WBPaper00053510 (5):
srb-17, srh-266, srj-20, str-148, str-31

Genes expressed here: WBPaper00053617 (6):
dsh-1, dsh-2, gsk-3, klp-7, mig-5, mom-5

Genes expressed here: enriched, WBPaper00050990 (99):
F52G3.4, csc-1, F36F12.7, Y55B1AR.3, C14C11.2, grl-14, his-69, glp-1, F08B6.1, E04F6.4, ift-20, fipr-13, taf-6.1, W04E12.4, R07A4.3, unc-52, mcat-1, Y62H9A.4, Y59A8B.12, C25A1.15, hot-2, kbp-4, slc-30A9, D2007.1, Y54G2A.15,
slfl-3, rpap-2, taf-2, W03F11.5, Y44E3A.1, col-187, ZK354.9, msp-31, C34D4.3, F28A12.10, D1069.3, tyra-3, F48A9.2, R12B2.6, fbxa-140, R08C7.5, nas-8, F11D11.21, smc-5, scrm-6, B0035.18, pqn-13, mab-23, mre-11, F52E1.5,
nlp-62, K01C8.2, B0524.4, F27C8.2, F53F8.5, cubn-1, tmed-13, T07F10.5, str-243, cosa-1, F46C5.7, F01G4.4, oac-29, msp-74, nhr-155, F17B5.4, F22E5.9, nsun-1, R05D3.8, C43H6.4, F15A4.10, T06E6.15, B0261.7, cpf-2, W05F2.6,
rmh-1, tre-5, puf-8, Y50E8A.1, Y71H2B.5, T23H2.3, ZK637.14, sup-35, sqv-6, Y105C5A.1268, chmp-7, msrp-1, F14D7.9, T26A5.2, Y51H7C.3, Y45F10D.7, ZK783.3, orc-3, F27D9.12, R09H10.7, F26B1.8, dnj-2, nep-21, bath-3

Genes expressed here: enriched, WBPaper00061340 (147):
acsd-1, ahcy-1, alh-3, amx-2, asns-2, B0334.13, bgnt-1.2, bgnt-1.3, bre-1, C03G6.6, C08H9.15, C09F9.2, C10F3.7, C14H10.3, C26C6.4, C27H5.2, C29A12.6, C29G2.6, C32D5.12, C34C6.3, C44C1.1, C46A5.4, C47E12.13, C50F7.9, C54C8.4,
C54F6.3, cat-1, cht-5, cnc-3, col-121, col-43, cpg-24, ctg-1, cut-3, cutl-14, cutl-2, cyp-23A1, dhs-8, dpy-10, dpy-14, dpy-17, dpy-2, dpy-3, dsl-3, dtmk-1, exc-6, F01G10.9, F09F7.6, F11A10.6, F11A5.5,
F13A7.12, F13B12.4, F13B9.2, F14B6.4, F15H10.8, F17B5.6, F18A11.2, F20G2.3, F23H12.5, F23H12.7, F28G4.4, F32H2.11, F32H2.6, F33H2.8, F35G2.5, F36D1.8, F36H9.2, F41E7.2, F47B8.5, F47G4.4, F49C12.2, F49C12.4, F49D11.6, F55C9.3, F56C11.5,
F57H12.6, fbxa-52, fkb-3, glf-1, gst-20, gtnt-13, gtnt-14, gtnt-22, gtnt-25, gtnt-39, gtnt-41, gtnt-54, gtnt-58, inx-12, jac-1, JC8.16, K01D12.1, M03B6.3, mtre-1, nhr-218, nhr-264, nhr-34, nhr-43, nhr-94, nmy-1,
noah-1, nstp-3, nstp-8, oac-17, perm-5, pmt-2, pst-2, pugs-9, R07B7.9, rml-5, rocf-1, srf-5, srw-85, svh-11, sym-2, T01D1.4, T03D8.6, T03G6.1, T07G12.3, T08G5.3, T09F5.1, T19C9.10, T22D1.18, T27C5.12, txdc-12.2,
vnut-1, W03B1.3, W04H10.6, W08G11.1, wrt-10, Y116F11A.1, Y15E3A.4, Y23H5B.8, Y51A2A.16, Y51H7C.12, Y53F4B.39, Y54G2A.76, Y6D1A.2, Y71G12B.17, Y75B12B.11, ZC123.1, ZC168.2, ZC449.1, ZK1055.4, ZK1225.1, ZK381.62, zmp-6

Genes expressed here: enriched, WBPaper00061340; WBPaper00065841 (105):
- B0361.9 (PAN domain-containing protein)
- T06D8.10 (Peroxidase)
- col-10 (Cuticle collagen 10)
- ZK154.1 (Apple domain-containing protein)
- qua-1 (Protein qua-1)
- Y73B6BL.44 (DUF148 domain-containing protein)
- R07E5.4 (Gamma interferon inducible lysosomal thiol reductase)
- Y71G12B.25 (MFS domain-containing protein;Major facilitator superfamily (MFS) profile domain-containing protein)
- sym-1 (Leucine-rich repeat-containing protein let-4)
- sqt-3 (Collagen triple helix repeat protein;Cuticle collagen 1)
- ZK1025.3 (Methyltransferase FkbM domain-containing protein)
- col-167 (Nematode cuticle collagen N-terminal domain-containing protein)
- grl-16 (Ground-like domain-containing protein)
- fipr-21 (FIP (Fungus-Induced Protein) Related)
- cpg-23 (BPTI/Kunitz inhibitor domain-containing protein)
- T19A5.3 (Atrophin-1 multi-domain protein;DUF148 domain-containing protein)
- aagr-4 (Glycoside hydrolase family 31 N-terminal domain-containing protein)
- bus-17 (Hexosyltransferase)
- abu-12 (Activated in Blocked Unfolded protein response)
- F01D5.6 (TPM domain-containing protein)
- cyp-42A1 (Cytochrome P450 4V2)
- col-77 (Nematode cuticle collagen N-terminal domain-containing protein)
- abu-13 (Activated in Blocked Unfolded protein response)
- C15C6.1 (uncharacterized protein)
- C30H6.5 (Apple domain-containing protein)
- tag-297 (ShKT domain-containing protein)
- C02E7.7 (uncharacterized protein)
- C01H6.8 (Sensitive to high expression protein 9, mitochondrial;uncharacterized protein)
- lips-3 (Lipase)
- C30G12.4 (uncharacterized protein)
- srf-2 (Glycosyltransferase family 92 protein F59C6.8)
- mab-7 (Protein male abnormal 7)
- T10G3.3 (Abnormal cell migration protein 18-like fibronectin type I domain-containing protein)
- T06A4.3 (Peptidase M14 domain-containing protein;ShKT domain-containing protein)
- gmap-3 (GM2 Activator Protein family member)
- F37C4.4 (MARVEL domain-containing protein;Transmembrane protein 196)
- F41F3.3 (uncharacterized protein)
- H42K12.3 (Apple domain-containing protein)
- noah-2 (PAN domain protein)
- T19B10.2 (DUF19 domain-containing protein)
- F56D3.1 (Apple domain-containing protein)
- T04G9.4 (L-aminoadipate-semialdehyde dehydrogenase-phosphopantetheinyl transferase)
- grd-6 (Ground-like domain-containing protein)
- dpy-13 (Cuticle collagen dpy-13)
- F58E6.13 (DDE_Tnp_Tn3 domain-containing protein;EGF-like domain-containing protein;uncharacterized protein)
- ram-2 (Nematode cuticle collagen N-terminal domain-containing protein)
- grl-15 (Ground-like domain-containing protein)
- F36H9.5 (uncharacterized protein)
- spp-13 (Saposin B-type domain-containing protein)
- lpr-3 (Lipocalin domain-containing protein)
- T06G6.6 (DUF7808 domain-containing protein)
- oac-46 (Acyltransferase 3 domain-containing protein)
- ZK84.1 (Flocculation protein FLO11)
- R05G9R.1 (uncharacterized protein)
- T23E7.6 (Symporter YagG)
- swt-5 (Sugar transporter SWEET)
- ZK180.5 (Glycine-rich cell wall structural protein 1.8-like;Prion-like-(Q/N-rich)-domain-bearing protein)
- gly-8 (putative N-acetylgalactosaminyltransferase 8)
- nhr-137 (NR LBD domain-containing protein;Nuclear receptor)
- H23N18.5 (Venom protein)
- C02E7.6 (uncharacterized protein)
- col-65 (Nematode cuticle collagen N-terminal domain-containing protein)
- col-125 (Nematode cuticle collagen N-terminal domain-containing protein)
- H03E18.1 (Apple domain-containing protein)
- dhs-5 (putative oxidoreductase dhs-5)
- hog-1 (HintN domain-containing protein)
- BAH-4 (Glycosyltransferase family 92 protein;Glycosyltransferase family 92 protein F13G3.3)
- cpg-7 (Chondroitin proteoglycan 7)
- bli-3 (Dual oxidase 1)
- F55C9.5 (uncharacterized protein)
- mlt-11 (Papilin)
- col-166 (Nematode cuticle collagen N-terminal domain-containing protein)
- fip-5 (Fungus-Induced Protein)
- col-3 (Nematode cuticle collagen N-terminal domain-containing protein)
- gtnt-16 (Glycosyltransferase family 92 protein)
- suro-1 (Putative carboxypeptidase suro-1)
- W09G12.10 (uncharacterized protein)
- subs-4 (Glycosyltransferase family 92 protein)
- bus-22 (uncharacterized protein)
- lact-8 (Beta-lactamase-related domain-containing protein)
- col-104 (Nematode cuticle collagen N-terminal domain-containing protein)
- col-107 (Nematode cuticle collagen N-terminal domain-containing protein)
- F53F1.4 (uncharacterized protein)
- nsy-4 (Clc-like protein)
- col-117 (Nematode cuticle collagen N-terminal domain-containing protein)
- C34C12.6 (CRAL-TRIO domain-containing protein C34C12.6)
- sams-1 (putative S-adenosylmethionine synthase 1)
- F28G4.2 (Nucleotide-diphospho-sugar transferase domain-containing protein)
- Y43F8B.9 (FLZ-type domain-containing protein)
- lon-3 (Cuticle collagen lon-3)
- C52G5.2 (THAP4-like heme-binding beta-barrel domain-containing protein)
- R07E3.6 (Prion-like-(Q/N-rich)-domain-bearing protein)
- lon-8 (Protein lon-8)
- mlt-9 (MAM domain-containing protein)
- dbd-19 (DB domain-containing protein)
- dbd-8 (DB domain-containing protein)
- C35A5.11 (DUF281 domain-containing protein;DUF7808 domain-containing protein)
- gtnt-44 (Glycosyltransferase family 92 protein)
- Y47D7A.13 (Prion-like-(Q/N-rich)-domain-bearing protein)
- cut-2 (Cuticlin 2)
- col-130 (Nematode cuticle collagen N-terminal domain-containing protein)
- oac-51 (Acyl_transf_3 domain-containing protein;SGNH domain-containing protein)
- H10E21.4 (EF-hand domain-containing protein)
- C26B9.3 (uncharacterized protein)
- txdc-12.1 (Thioredoxin domain-containing protein)

Genes expressed here: enriched, WBPaper00065841 (345):
col-173, col-8, col-33, abcx-1, ceh-30, F15B9.8, col-97, F01G10.10, grsp-2, R12E2.14, ptr-16, sas-5, drd-10, col-60, mam-8, adt-3, F23B12.4, col-58, ptr-23, lgc-27, cnc-11, gtnt-36, F36H1.11, K03H9.3, cutl-17,
abch-1, dbd-14, zipt-16, dbd-15, cysl-2, cutl-4, epic-2, cutl-28, tyr-1, C26F1.1, phlp-2, col-133, zmp-2, col-79, daf-6, linc-72, C35A11.2, linc-125, R12E2.7, K03B8.8, C08G9.2, W06A11.1, R02E4.3, dhs-16, sqrd-1,
C17B7.5, C05D9.4, F57G12.2, C11E4.7, col-177, R12E2.15, nlp-27, ZK1240.3, T01B7.13, Y38E10A.17, T21C9.9, K04F1.9, F46G11.2, C11H1.5, bus-24, C02F4.4, F32D8.7, Y38F1A.8, Y47G6A.19, paqr-3, R11A5.3, H40L08.2, fshr-1, E01G4.6, col-42,
col-154, Y54F10AM.6, col-161, dbd-9, sem-2, W04A8.4, F39D8.3, hhat-1, col-89, C15F1.2, lipl-6, bus-10, dbd-3, bli-2, cutl-9, Y62F5A.10, F32A5.9, col-88, mam-5, lips-10, hil-7, T13G4.1, mca-1, Y105C5A.25, nlp-24,
C06E7.4, dpy-31, mua-3, col-178, gtnt-23, F46C8.8, hpo-36, dcar-1, col-69, col-110, Y53F4B.27, fkb-4, C09D4.9, linc-89, col-119, Y26E6A.3, PDB1.1, ZC513.7, grd-12, nlp-30, C18B2.5, T17H7.7, dmd-8, Y38H6A.5, nlp-29,
ogdh-2, clec-139, Y22D7AL.11, col-157, R74.2, C04F1.1, ptr-15, F31C3.6, cutl-20, C16B8.2, col-180, C18D11.1, C39E9.8, K08H2.7, F56B3.2, col-14, col-138, dbd-5, txt-11, col-111, linc-39, nspa-4, R08A2.5, col-91, F32A5.8,
lpr-7, C49H3.16, Y48G8AL.16, ZK593.3, col-17, grd-4, F18E9.4, F44E2.4, R03H10.2, clec-180, F33D4.6, sups-1, B0403.5, col-174, K04G2.4, adt-1, nhr-68, dpy-4, grd-17, ram-5, rol-1, C01B10.11, col-109, C11H1.9, dbd-7,
grsp-4, nhr-235, col-34, M03A1.8, cutl-8, cutl-21, uroc-1, ptr-1, nep-1, T16G1.2, H16D19.5, ptr-10, cpn-2, jud-4, col-68, R08E5.1, gtnt-31, pqn-72, sqt-2, B0393.5, brp-1, col-120, col-169, T10H9.8, pugs-4,
R09E10.13, rol-8, mlt-10, F43H9.4, lpr-6, C54E4.5, col-115, K01D12.9, ptr-12, skpo-3, col-98, F32H5.3, col-140, linc-43, nhr-101, cth-1, T07A5.1, K02G10.15, col-142, T13C2.2, dyf-4, adt-2, phy-2, F07F6.1, T19C3.2,
F23C8.7, ptr-17, wrt-9, col-168, R05D3.9, C34C12.7, col-113, Y48G8AL.12, F59B10.5, lips-7, F57F5.3, cpg-22, epic-1, H41C03.2, cutl-24, sru-27, col-50, col-155, K02E11.10, ptr-20, col-90, alh-10, lpr-4, K12G11.6, spi-1,
Y102A11A.5, cutl-29, F47E1.2, grl-12, W02F12.8, wrt-6, lgc-21, col-105, cysl-3, rips-1, grsp-3, lips-9, H41C03.1, col-144, Y105E8A.13, ptc-3, col-175, wrt-4, M03F4.6, F10D11.6, T03F7.7, col-41, linc-48, col-103, nlp-28,
B0034.1, cnc-1, C46H11.2, rhy-1, col-48, Y45F10D.14, Y32G9B.1, M03E7.2, let-4, nlp-25, ugt-13, mpst-7, acdh-6, col-63, col-13, col-170, faah-6, F59B10.4, mlt-8, col-182, fipr-22, F33A8.7, aqp-8, Y43F8B.17, atf-2,
C05B5.4, ptr-2, C07E3.10, sqt-1, dpy-6, Y46G5A.29, dbd-13, eat-20, col-162, F13D11.4, col-12, grl-18, C23H5.15, nas-30, Y47D7A.15, F35H8.2, col-156, nhr-181, F59F5.7, pqn-35, T26C5.3, tyr-2, F26G1.2, col-61, ptr-8,
nas-13, bli-6, dpy-5, elf-1, col-73, R102.11, lin-26, Y18H1A.9, ugt-2, mltn-13, F59E11.7, cuti-1, C39B5.5, col-186, ZK180.6, F59E11.6, col-145, C05D9.9, C36B7.5, nhr-114

Further genes annotated to more specific terms (37):
ztf-6, madf-10, scc-1, vab-1, die-1, dyf-5, hbl-1, W06H8.6, cdc-5L, mab-5, alr-1, tcl-2, sup-37, cye-1, dpy-22, unc-130, kcnl-2, ceh-41, egl-5, C25D7.10, pax-3, myrf-2, nhr-171, dsl-1, C50F7.5,
cnx-1, psa-3, lin-14, nhr-49, zip-8, daf-3, let-19, pak-1, R144.3, fkh-4, tlp-1, pal-1

Identifier: WBbt:0005753
Parent terms: is a hypodermal cell
Child terms with annotated genes: H2R (15); H2L (15); H1R (18); H1L (23); H0R (15); H0L (21); V6R (27); V6L (24); V5R (22); V5L (23); V4R (27); V4L (24); V3R (29); V3L (33); V2R (25); V2L (21); V1R (24); V1L (23); TR (18); TL (23); male tail seam cell (3); male alae seam cell (1); se seam cell (2)
